# chlorophyll synthetase activity

Organism: Arabidopsis thaliana
Source: Gene Ontology annotations
Aspect: molecular function
Evidence codes: IEA electronic annotation

Catalysis of the reaction: chlorophyllide a + phytyl diphosphate + 2 H+ = chlorophyll a + diphosphate.

Genes annotated directly (1):
- G4 (UbiA prenyltransferase family protein): enables, IEA

Identifier: GO:0046408
Synonyms: chlorophyll synthase activity; chlorophyllide-a:phytyl-diphosphate phytyltransferase activity
Parent terms: is a prenyltransferase activity
